Gene list: neuromuscular process controlling balance
Species: Homo sapiens
Database: Harmonizome dataset GO Biological Process Annotations 2023
Description: Any process that an organism uses to control its balance, the orientation of the organism (or the head of the organism) in relation to the source of gravity. In humans and animals, balance is perceived through visual cues, the labyrinth system of the inner ears and information from skin pressure receptors and muscle and joint receptors. (Gene Ontology, GO_0050885)
Link: http://amigo.geneontology.org/amigo/term/GO_0050885
Set type: biological process
Association: gene-biological process associations from curated gene annotations
Measurement: association by literature curation

Genes (14):
- CDH23 (cadherin related 23)
- CLN3 (CLN3 lysosomal/endosomal transmembrane protein, battenin)
- CLRN1 (clarin 1)
- DCANP1 (dendritic cell associated nuclear protein 1)
- MYO7A (myosin VIIA)
- NEUROG1 (neurogenin 1)
- NRXN1 (neurexin 1)
- PAFAH1B1 (platelet activating factor acetylhydrolase 1b regulatory subunit 1)
- PCDH15 (protocadherin related 15)
- SHANK1 (SH3 and multiple ankyrin repeat domains 1)
- TIFAB (TIFA inhibitor)
- TPP1 (tripeptidyl peptidase 1)
- USH1C (USH1 protein network component harmonin)
- USH1G (USH1 protein network component sans)
